# KCTD9

Organism: Homo sapiens
Source: miEAA, NPInter mature

microRNAs (7):
hsa-miR-135b-5p, hsa-miR-141-3p, hsa-miR-329-3p, hsa-miR-330-3p, hsa-miR-362-5p, hsa-miR-542-3p, hsa-miR-6835-3p
